Life stage: L3-L4 molt Ce
Species: Caenorhabditis elegans
Database: WormBase development annotations
Description: The stage when an animal shifts from L3 larva to L4 larva. It includes the synthesis of new cuticle, cease of phrayngeal pumping during a lethargus stage, and the shed off of old cuticle.
Identifier: WBls:0000037
Parent terms: is a occurrent; is a C. elegans life stage occurring during larval stage; part of larva Ce
Child terms with annotated genes: L3-L4 lethargus Ce (1)

Genes expressed at this stage (6):
- bli-4 (Endoprotease bli-4): WBPaper00035164
- bli-5 (Kunitz-type protein bli-5): WBPaper00035164
- chs-2 (Chitin synthase chs-2;chitin synthase): WBPaper00004881
- lin-42 (PAS domain-containing protein;Period protein homolog lin-42): WBPaper00040467
- nhr-165 (Nuclear receptor domain-containing protein): WBPaper00038232
- nlp-2 (Neuropeptide-Like Protein): WBPaper00059841

Further genes annotated to more specific terms (1):
lin-46
